Organism: Mus musculus
Source: Gene Ontology annotations
Aspect: biological process
Evidence codes: IBA biological aspect of ancestor; IEA electronic annotation; ISO sequence orthology; ISS sequence or structural similarity; NAS non-traceable author statement

Genes annotated directly (27):
- Sh3glb1 (SH3-domain GRB2-like B1 (endophilin)): involved in, IEA; ISO
- Coro1c (coronin, actin binding protein 1C): involved in, ISS; IEA; ISO
- Chmp1a (charged multivesicular body protein 1A): involved in, NAS PMID:19234443
- Chmp2a (charged multivesicular body protein 2A): involved in, NAS PMID:19234443; IEA; ISO
- Chmp4c (charged multivesicular body protein 4C): involved in, NAS PMID:19234443
- Exoc1 (exocyst complex component 1): involved in, NAS PMID:22420621
- Vps4b (vacuolar protein sorting 4B): involved in, NAS PMID:19234443
- Epn1 (epsin 1): involved in, ISO
- Exoc2 (exocyst complex component 2): involved in, NAS PMID:22420621
- Chmp3 (charged multivesicular body protein 3): involved in, NAS PMID:19234443; IEA
- Exoc3 (exocyst complex component 3): involved in, NAS PMID:22420621
- Chmp5 (charged multivesicular body protein 5): involved in, NAS PMID:19234443
- Spast (spastin): involved in, ISS; ISO
- Chmp1b2 (charged multivesicular body protein 1B2): involved in, NAS PMID:19234443
- Exoc8 (exocyst complex component 8): involved in, NAS PMID:22420621
- Vps4a (vacuolar protein sorting 4A): involved in, NAS PMID:19234443; IEA; ISO
- Chmp4b (charged multivesicular body protein 4B): involved in, NAS PMID:19234443; ISS
- Exoc4 (exocyst complex component 4): involved in, NAS PMID:22420621
- Chmp1b (charged multivesicular body protein 1B): involved in, NAS PMID:19234443
- Chmp7 (charged multivesicular body protein 7): involved in, NAS PMID:19234443
- Exoc5 (exocyst complex component 5): involved in, NAS PMID:22420621
- Exoc6 (exocyst complex component 6): involved in, NAS PMID:22420621
- Exoc6b (exocyst complex component 6B): involved in, NAS PMID:22420621
- Chmp2b (charged multivesicular body protein 2B): involved in, NAS PMID:19234443
- Exoc7 (exocyst complex component 7): involved in, NAS PMID:22420621
- Tmcc1 (transmembrane and coiled coil domains 1): involved in, ISS; IBA; IEA; ISO
- Chmp6 (charged multivesicular body protein 6): involved in, NAS PMID:19234443

Complexes and other annotated entities (5):
- ESCRT-III complex, variant Chmp1b1: involved in, NAS PMID:19234443
- ESCRT-III complex, variant Chmp1b2: involved in, NAS PMID:19234443
- Exocyst, Exoc6 variant: involved in, NAS PMID:22420621
- Exocyst, Exoc6b variant: involved in, NAS PMID:22420621
- VPS4A/B complex: involved in, NAS PMID:19234443

Further genes annotated to more specific terms (5):
- Dnm1 (dynamin 1)
- Dnm1l (dynamin 1-like)
- Dnm2 (dynamin 2)
- Sh3gl2 (SH3-domain GRB2-like 2)
- Slc25a46 (solute carrier family 25, member 46)

GO term: membrane fission
A process that is carried out at the cellular level which results in the separation of a single continuous membrane into two membranes.
Identifier: GO:0090148
Synonyms: membrane scission
Parent terms: is a membrane organization
Child terms with annotated genes: mitochondrial membrane fission (2); vesicle scission (3)
